# PMC5287109-supp Gad.290940.116 Supplemental Table 1.xlsx-DMEM V MEM24 DMEM down-TargetID

Organism: Homo sapiens
Source: Enrichr library Rummagene signatures
Set type: gene sets mined from supplementary tables of open-access papers
Resource: https://rummagene.com/

Labelled down (1166):
KPNA1, ZNF12, BTN2A3P, SPATA31A7, EGR3, PELI1, FOXO3, CMTR2, H4C16, PCF11, S100A13, ZFP36, ELK1, RNGTT, SLC4A7, CYP26B1, GUCA1B, MIX23, SETX, CCND1, HCCS, CRK, OGFOD1, H4C3, SCG5,
EFNB2, JPH1, GAR1, CHMP4B, CBS, PRPF38A, GNL3, CSRNP2, RRAGB, BCL3, TMEM222, TRIM61, TTYH1, NGRN, AMY1A, SON, TCEA1, NPSR1, SNTB1, PRR15L, KHNYN, BZW1, INHBE, SLC9A5, CYP4F12,
RPL28, TVP23C, MAP1LC3B2, ZFAND2A, TRIM56, WAPL, CCNT1, MATCAP2, TSC22D2, SLC2A14, TMEM91, CLK3, PUM1, RGS2, ABRAXAS2, RCAN1, ARMCX3, ITGB2, FLVCR2, UGT1A5, PKD1, ARL8B, RFPL1, ZNF585B, KCNG1,
NR4A2, ZBTB48, EGR1, MAD1L1, CLIP2, TUBE1, NRP1, FOXC1, RFPL3, CTNNAL1, EIF5, BTN2A1, SPHK1, NUPR1, ZNF622, GPHRA, HYDIN, RAPH1, TMED5, UTP14C, FOS, RPS6KA3, SALL1, PSPH, DCAF7,
CAMK2N1, GATAD1, H2AC18, SIX4, TDG, ZNF398, GNG5, IRS2, PTPN12, RABGGTB, CREBBP, JMY, CLIP4, JADE1, BCCIP, RUNX1, TSPYL1, MIDN, PDXK, SPATA31C2, SIKE1, CEBPA, TTC14, WDR45, TMEM97,
AXL, TMEM185A, OSBPL10, DBNDD2, TNFRSF10A, GADD45A, EIF4A2, HAS3, SNRNP40, ZIC2, FZD6, UBE2W, SLC25A4, MEX3C, FXR2, WNK4, DMWD, RARA, ARID3B, ATP2C1, TUBB2B, SLFN11, ARL9, RELB, SNIP1,
TUBA4A, CLIC4, MSX2, TBCC, PDRG1, IARS1, RFPL2, HOXC6, SDC4, ANXA10, RGMB, ARL13B, STC1, DCP1A, EPRS1, TSC22D3, COX19, CELSR3, IFRD1, SIPA1L3, AHR, SLCO3A1, PRNP, ACVR1, AKAP17BP,
H4C11, SMAP1, RNF121, TUT7, HINFP, DMTN, IGFBPL1, SOCS2, H4C8, H1-2, IER5L, H2AC20, WHAMM, TRPM8, IKZF3, ARHGAP23, AFAP1L2, COG3, OSBPL3, PHF2, KHDRBS3, H2BC13, LRBA, EHD1, YJU2B,
GNA12, ANGPTL4, DHDH, RABL3, CRTAC1, BNIP1, MEX3A, SPRR2D, SPRR2F, DOHH, MMP25, VPS4B, CCND2, DNAJB9, CPEB1, AP4E1, PARP8, CUTA, RO60, FGF9, SPRR2B, HRK, FBXO8, TEF, TJP1,
UBLCP1, AKIRIN2, RBM18, TRIM8, RASSF5, SERTAD1, PLA2G4C, PPP1R9A, PPP1R16A, NGDN, COL5A3, TMEM79, RASSF1, CDH2, TSC22D1, HNRNPH3, SEC24D, PLRG1, KCNF1, CDKN1A, CBLL2, MTRF1, BIRC2, CPEB3, ATXN1,
SLC31A1, ITGB1, FST, CRY1, TMEM89, CEBPG, BBC3, SNW1, LY6G5C, EIF2B2, BCL7C, ZNF143, EXOSC6, TFB2M, FYN, FAM167A, PTBP2, TRIM9, MAP1LC3B, LEMD3, AKAP8L, UBE2A, DDAH1, CASP5, MAPKAPK2,
DUSP5, OSBPL6, ARF4, SLC2A3, RNPS1, LZTFL1, TNPO1, TP53INP2, BRPF3, NUMB, DDR2, RPS19BP1, MED1, PIP4P1, RUNX2, OSGIN2, ARL5B, DPYD, CSTF1, SLFN13, CPEB4, SPATA31C1, CDKL3, PTPRK, STRN,
IER2, HNRNPDL, NFAT5, PHC2, ATF5, WAC, RAMACL, PTPN2, INPP1, DYRK3, SLC38A2, KDM7A, DAGLB, ZNF558, MCL1, ABL2, ABLIM1, MRFAP1, TAF7, RSF1, GPR75-ASB3, MTX3, PER2, SEC31A, CCDC66,
TRIM50, AKIRIN1, SPRR2A, ZRANB2, ZNF777, BEX2, RFPL4AL1, RBPJ, TRIM25, RAB3GAP2, EXT1, NPY5R, ING1, TNFRSF19, RAB7B, EAF1, ONECUT2, ANXA1, ARRDC3, BTG1, KLK6, XPOT, CSRNP1, AMY2A, DNAL4,
ATG12, WIPI2, ZMAT5, MCOLN3, CDKN2B, CDC14A, CSGALNACT1, AMY1B, ARPC2, MID1IP1, GOLGB1, JMJD1C, CALN1, DNAJB1, RBM34, RPL17, IRX4, TMEM151A, CSNK2A2, TCERG1L, SH3BGRL3, EPAS1, MEF2D, LRRC37B, NPTX1,
H2AC25, SPRY4, TTC32, LYRM1, LRRC37A2, ASB3, PPP1R13B, LHFPL6, LSM8, WDR20, RNF6, SLC9A8, ZBTB20, SCG2, ZBTB21, SEC24A, LGALS7, CBLL1, SPRN, PDE4B, SAP30BP, NUFIP1, UPK1A, CRBN, SLC25A25,
NAPB, CARD10, VAMP2, ERRFI1, CHAC1, TIMM44, TICAM2, JUND, PPP1R15B, SLC3A2, KLF5, GSPT2, ARMCX5-GPRASP2, EZR, ZSWIM6, ELOVL4, PRPF38B, SERPINB8, ADAP2, H4C12, NOL9, DCUN1D3, CHKA, ST7L, ATF4,
MAP4, STRC, ZNF473, H4C6, COMMD3-BMI1, HBEGF, PRKAR1A, CXADR, IL11, ZNF608, SPTLC3, MR1, MRPS31, UFM1, PHLDA1, GNG11, UTY, H4C1, ALDH1L2, SLC7A11, DCAF10, MAP3K14, SEH1L, CSNK2A1, TOGARAM1,
RPF2, KDM5B, MXD1, RBM42, RPAP2, SLC17A7, CTH, BCL6, RLF, DYNLT3, TXNRD1, RPL37, H2AC4, SRXN1, ASS1, MOS, ABCB9, ADM2, BRF2, BCORL1, FBRS, FOSL1, PPP2R2A, H2AC8, S100A10,
ANKRD13C, ESS2, PHF21A, HAX1, LETMD1, ZBTB11, DMPK, RALGPS2, IRF2BP2, NT5C2, CRY2, AFTPH, PLCB1, ARID5B, HSPD1, DNAJB4, EYA2, GLS, PGS1, HSPA5, PDE4D, ACYP2, BMI1, SESN2, KRT86,
ITGA3, HMGA1, CWC22, PRELID3A, NR0B1, MYOF, CDK7, ZNF426, ATP1B1, GRB2, NUP58, SRPRA, ZMYM5, ZMIZ2, ATAD1, FSCN1, EFNA1, UBA52, FOSB, ARID4B, UBXN2B, TBC1D20, CTNNA1, HBP1, ASPHD1,
CHORDC1, PREPL, MAP2K4, H2AC19, GOT1, IL4R, SCRG1, ZBTB7A, GABPB1, VPS13B, MKNK2, FOXO1, TOX2, ANO6, SLC25A24, ATF3, GABARAPL1, ACP1, RFX1, LONRF2, MED27, ARRDC4, SLU7, MTO1, DDX39A,
CLRN1, DLC1, TP53BP2, NNMT, DOCK3, H4C14, AGA, SEL1L3, CALCOCO2, ELP4, MRFAP1L1, MKLN1, SORCS1, ABCF2-H2BK1, SOX8, PPP1R18, MOSPD1, RPL36AL, NECTIN3, MMP23B, ESRP1, SNX22, KLHL28, SAP18, TMEM39A,
DYRK1A, NFE2L2, RFPL4A, RUNX3, SPATA31E1, SPRR2E, H4C2, NBEA, PDGFA, RNF114, PTPRE, EMC1, GGPS1, KRT10, KIDINS220, ZMYM2, HIF1A, RSL24D1, POLR2A, WARS1, UPP1, H4C15, TMEM217B, OVGP1, SP2,
AMMECR1, ZDHHC18, MED29, CFH, GRB10, PARP14, GOSR1, PNISR, PEDS1, PHF5A, ZNF136, FAT1, GBE1, GPBP1, PDLIM4, SLC25A3, KHDC4, LRRC37A3, BUD31, SLC1A5, TRAPPC6B, PTRH2, CMKLR2, SPRY2, ZFAND3,
CDKN2A, ALKBH1, ZHX2, FLRT2, DKK1, LEMD1, ZBTB34, RAMAC, DPF2, FAM193A, MAP2K3, GLCCI1, TMEM158, AHI1, TMLHE, CEBPB, KPNA4, CYP4F11, ZNF670, ATG4B, SPATA31A3, PPP1R12A, ARHGAP12, BTN2A2, RDH10,
RRM2B, ANXA2, FNDC3A, MTHFD2L, OSGIN1, NMNAT2, SERP1, NCOA7, IFT20, CYP4F2, ANKRD10, MFAP3, RPL9, PCK2, DENND5B, SYT15, TARS1, SPTY2D1, ZFP36L1, ZNF644, STRCP1, PDE6G, FBXO11, CD55, PLPBP,
PTPRN, PPP3R1, TMF1, MEF2A, REPS2, RASA1, MATR3, KLF4, IL24, CLCF1, CYB5D1, NAA60, GADD45B, PRICKLE2, TOR1AIP2, CHD9, TMEM209, SNX24, SIRT1, SLC22A23, POLR3D, LGALS8, DLG5, SLC22A5, PRKACB,
NCOA3, TLK1, CASP4, LGALS7B, PHGDH, CUX1, SIGIRR, GAD1, MRPL43, E2F5, CHGB, BRSK1, KIZ, SYP, DNAJB2, ARMCX6, TBC1D23, RPL36A, MAP3K3, HMGA2, H2BC5, SDC2, SCNM1, GEM, SPATS2L,
BLOC1S2, KLF9, PRKCI, RIOK3, TBL2, SLIT2, NR3C1, SMOX, TSHZ3, MED10, CHMP4BP1, CBFB, TVP23C-CDRT4, TRIM38, JUNB, ADAM9, NHS, CBX4, RSPH3, KLHL2, TANK, TMEM167B, SAV1, CCN2, CAVIN1,
CERS5, STK26, GPN2, RUNDC3B, SMG1, TCP10L, DNAJB6, SLC8A2, METTL2A, TAPT1, NAMPT, BCL10, SF3A1, SPATA31A6, AMY2B, COL7A1, GPC6, TXNIP, GREM2, CBLB, KYNU, GSTO2, KRT81, FAM171A1, DRG1,
H4C4, FYTTD1, TMEM217, AFF3, SUPT4H1, CCNB1IP1, NPAS3, KCTD5, STK40, CHRM3, UBXN7, UGT1A4, SYF2, BSPH1, MZF1, ZNF365, SIRT4, STK38, JMJD6, SORBS3, SETD5, ALG2, LARP6, ONECUT1, PILRB,
FNIP1, LTO1, PEA15, GABPB2, NOTCH2, KRT80, NKAP, SIAH2, PABPC5, DGKD, HYCC2, SPRR2G, MTHFD2, CGN, TRMT13, USP36, MTMR11, SLFN5, IFIH1, DEDD2, ARHGEF1, TNFRSF10D, METTL2B, AMY1C, RNF180,
ADGRE2, FBXO28, GPRC5A, MSMO1, ETS2, DDX17, WTAP, MSL2, NIPBL, UBE2K, YTHDC1, CLDN15, VEZF1, AXIN1, RANBP6, TNFRSF10C, OTUD1, PPP1R13L, TRIAP1, ATXN2L, CTDSP2, FES, PPP4R1, IRS1, LCOR,
TPD52L2, GPER1, ZMYM4, SNX16, PCNX1, SPRR1A, MTMR9, KLF6, WWTR1, MBNL2, ALDH1A2, ABHD4, TNFRSF12A, TENT5A, GOLPH3L, TXNL4B, CCPG1, MSC, CADM1, PRKAB1, PSAT1, ABTB2, ASNS, CNBP, GCGR,
TRIM39, PNRC2, CRABP2, UBC, RDH5, PSMC4, ST3GAL1, CIRSR, VHL, REG3G, MAFF, FNBP4, XBP1, KLF12, BEX1, SURF4, TGFBI, WDR25, KCNMA1, SERTAD2, U2AF1, SNAPC1, EAPP, JPH3, CDH19,
STAMBPL1, POLR1H, ZBTB38, DLX1, LYPD1, MNAT1, MCPH1, GNG5B, ADGRE5, YARS1, TUSC2, PEDS1-UBE2V1, ANKRD11, MRPS22, GSTM3, TBC1D24, N4BP2L2, CARS1, PRPF6, ARSG, TUSC3, CACNA1S, NEK11, PSPC1, UBR4,
TNC, CD96, IRF1, TRIB3, AAK1, SLC44A3, CDK13, TAF13, YPEL5, SLC5A10, CPEB2, SYNJ1, SH2D5, APOM, LIMCH1, LRRC37A, LBH, LHFPL2, HERC4, HERPUD1, SFPQ, SDC1, LEMD2, EPB41L4A, PARP6,
GPRASP2, SACK1F, ARHGEF2, CAV1, SETBP1, ALG11, SLC19A2, H4C9, WHR1, GJC2, LTBP2, JAGN1, PCSK1, LTN1, SPOCD1, RAB21, PPP1R15A, AVPI1, ANKHD1, CLK1, LMTK1, RBM4, MAN1A2, RP9, WDR73,
GABARAPL3, BASP1, IGFBP3, NRIP3, ITPRIP, ABCF2, PHF21B, HIVEP1, MAMLD1, FRRS1, AKAP17A, CNIH1, PPTC7, ESPNL, PPBP, AMH, DDIT4, RAP1GAP2, TOP1, TTLL3, TRMT10B, LHX8, RTL9, TNFRSF10B, SIK3,
LATS2, ZBTB8A, CDKN2AIP, CITED2, RRN3, GPHRB, GORASP2, RNF41, ZDHHC11, HSPA13, GCSAM, ANKRD49, PRKCB, BRWD1, MEX3B, CHST3, LARP1B, CACNA1H, UBE2D2, VEGFA, TSPYL2, AVPR2, ZNF557, PMAIP1, DDX3X,
PLPP7, S100A16, GTF2B, AGO3, DDX43, PHLDA2, NR2F1, EP300, CSTF3, ZNF124, GNPNAT1, TNRC6A, MTRR, ANXA2P2, ANKHD1-EIF4EBP3, HNRNPH1, MTF1, SRP54, IL7R, RTN3, ASB6, CHIC2, BDNF, ZNF800, SERTAD3,
IL21R, LRRC1, GFPT1, DNTTIP1, JPH2, ZNF585A, ZPR1, PEX13, ZCCHC8, GDF15, NFIL3, UBE2H, TNFSF13B, KCNH8, KMT5B, POLR1B, RRN3P2, ZNF791, ZYX, DDIT3, PIM3, RND3, SYT15B, MCFD2, RYBP,
TRIM66, SOST, SPATA31A1, ZDHHC11B, CADM4, SLTM, RBM47, ARRDC2, TMEM41B, TUG1, RBBP5, ZSWIM4, PRKAB2, PMEPA1, NME7, HOXC13, RHOB, ELOB, PTPDC1, ACVR2A, KLHL20, IRX1, DENND4C, ATP6V0A2, LMAN1,
ACBD3, RAB5A, AHNAK, UTP14A, GPT2, ALCAM, H4C5, ENTPD3, OSBP, UGT1A3, DUSP10, EIF1, SEC22B, NIPAL1, LRIG2, H4C13, GGNBP2, SERPINH1, KLF10, POU4F1, TAF12, NEDD4, FOSL2, ATG16L1, DPP8,
TP53RK, YPEL4, SPATA31A5, GABRE, FAM91A1, KCTD13, LMO4, DCBLD2, RHBDD1, YAP1, POLR3A, CRTC2, PANX2, EGR2, PYCR1, GORAB, POFUT2, YOD1, TGIF1, TOB1, RAE1, TVP23B, SERF2, TSPYL6, PPP3CA,
CSNK2A3, GTF2H1, IDS, BEND7, CSRP1, BEST1, BMAL1, PPP1R3F, PIBF1, EIF1B, JUN, UXT, DUSP4, NR1D2, UGDH, LEAP2

Study: PMC5287109
